Disease: dilated cardiomyopathy 1DD
Species: Rattus norvegicus
Database: Rat Genome Database disease ontology annotations
Description: A dilated cardiomyopathy that has material basis in mutation in the RBM20 gene on chromosome 10q25.
Identifier: DOID:0110447
Synonyms: CMD1DD; RBM20-related condition; RBM20-related disorders
Parent terms: is a autosomal dominant disease; is a dilated cardiomyopathy
Evidence codes: ISO sequence orthology; ISS sequence or structural similarity

Genes annotated directly (1):
- Rbm20 (RNA binding motif protein 20): ISO from CTD; ISO from OMIM; ISO from ClinVar PMID:16199547; 1 more
